# isopentenyl diphosphate biosynthetic process, mevalonate pathway

Organism: Xenopus tropicalis
Source: Gene Ontology annotations
Aspect: biological process
Evidence codes: IBA biological aspect of ancestor; IEA electronic annotation

The chemical reactions and pathways resulting in the formation of isopentenyl diphosphate, via the intermediate mevalonate. This pathway converts acetate, in the form of acetyl-CoA, to isopentenyl diphosphate (IPP), the fundamental unit in isoprenoid biosynthesis, through a series of mevalonate intermediates.

Genes annotated directly (3):
- mvd (mevalonate diphosphate decarboxylase): acts upstream of or within, IEA | involved in, IBA
- mvk (mevalonate kinase): acts upstream of or within, IEA
- pmvk (phosphomevalonate kinase): acts upstream of or within, IEA | involved in, IBA

Identifier: GO:0019287
Synonyms: Ac-MVA pathway; acetate-mevalonate pathway; isopentenyl diphosphate anabolism, mevalonate pathway; isopentenyl diphosphate biosynthetic process via mevalonate; isopentenyl diphosphate formation, mevalonate pathway; isopentenyl diphosphate synthesis, mevalonate pathway
Parent terms: is a acetyl-CoA metabolic process; is a isopentenyl diphosphate biosynthetic process
